Relations of Homo sapiens TET1 in curated interaction databases, through Pathway Commons

TET1 interacts with BDNF (BioGRID) [PMID 25476119]; CUL4A (BioGRID) [PMID 36056023]; CUL4B (BioGRID) [PMID 36056023]; DCAF1 (BioGRID) [PMID 25557551, 36056023]; DDB1 (BioGRID) [PMID 25557551]; EPAS1 (BioGRID) [PMID 25517638]; GAD1 (BioGRID) [PMID 25476119]; GOLGA2 (BioGRID) [PMID 34079125]; H2BC21 (BioGRID) [PMID 35271311]; HDAC1 (BioGRID) [PMID 34709266]; HIF1A (BioGRID) [PMID 25517638]; HNRNPD (BioGRID) [PMID 30635654]; KDM1A (BioGRID) [PMID 34709266]; MBD3 (BioGRID) [PMID 22196727]; OGT (IntAct/BioGRID) [PMID 23353889, 25517638, 27705803]; PHF21A (BioGRID) [PMID 34709266]; POLR1E (BioGRID) [PMID 34079125]; PSPC1 (BioGRID) [PMID 35271311]; RCOR1 (BioGRID) [PMID 34709266]; RELN (BioGRID) [PMID 25476119]; S100P (BioGRID) [PMID 33961781]; SIN3A (IntAct) [PMID 23353889]; SMG7 (BioGRID) [PMID 29395067]; TIPARP (BioGRID) [PMID 35439318]; UHRF1 (BioGRID) [PMID 36056023].
TET1 interacts with YWHAE (IntAct/BioGRID) [PMID 36931259]; YWHAG (IntAct/BioGRID) [PMID 36931259]; YWHAH (IntAct/BioGRID) [PMID 36931259]; YWHAQ (IntAct/BioGRID) [PMID 36931259]; ZFP36L2 (BioGRID) [PMID 29449217].
TET1 is in a complex with ARID4A (IntAct) [PMID 11238380, 14559996, 14681455, 20142042, 24189169, 33800128]; ARID4B (IntAct) [PMID 11238380, 14559996, 14681455, 20142042, 24189169, 33800128]; BRMS1 (IntAct) [PMID 11238380, 14559996, 14681455, 20142042, 24189169, 33800128]; BRMS1L (IntAct) [PMID 11238380, 14559996, 14681455, 20142042, 24189169, 33800128]; HDAC1 (IntAct) [PMID 11238380, 14559996, 14681455, 20142042, 24189169, 33800128]; HDAC2 (IntAct) [PMID 11238380, 14559996, 14681455, 20142042, 24189169, 33800128]; ING1 (IntAct) [PMID 11238380, 14559996, 14681455, 20142042, 24189169, 33800128]; ING2 (IntAct) [PMID 11238380, 14559996, 14681455, 20142042, 24189169, 33800128]; OGT (IntAct) [PMID 11238380, 14559996, 14681455, 20142042, 24189169, 33800128]; RBBP4 (IntAct) [PMID 11238380, 14559996, 14681455, 20142042, 24189169, 33800128]; RBBP7 (IntAct) [PMID 11238380, 14559996, 14681455, 20142042, 24189169, 33800128]; SAP130 (IntAct) [PMID 11238380, 14559996, 14681455, 20142042, 24189169, 33800128]; SAP30 (IntAct) [PMID 11238380, 14559996, 14681455, 20142042, 24189169, 33800128]; SAP30L (IntAct) [PMID 11238380, 14559996, 14681455, 20142042, 24189169, 33800128]; SIN3A (IntAct) [PMID 11238380, 14559996, 14681455, 20142042, 24189169, 33800128]; SINHCAF (IntAct) [PMID 11238380, 14559996, 14681455, 20142042, 24189169, 33800128]; SUDS3 (IntAct) [PMID 11238380, 14559996, 14681455, 20142042, 24189169, 33800128].